Disease: congenital myopathy 19
Species: Rattus norvegicus
Database: Rat Genome Database disease ontology annotations
Description: A congenital myopathy that is characterized by infantile-onset of progressive muscle weakness and atrophy associated with scoliosis, variably impaired walking, and dysmorphic facial features and that has material basis in homozygous mutation in the PAX7 gene on chromosome 1p36.
Identifier: DOID:0081351
Synonyms: CMYO19; CMYP19; MYOSCO; Progressive Congenital Myopathy with Scoliosis
Parent terms: is a autosomal recessive disease; is a scoliosis; is a congenital myopathy
Evidence codes: ISO sequence orthology

Genes annotated directly (1):
- Pax7 (paired box 7): ISO from OMIM; ISO from ClinVar PMID:25741868
